Organism: Homo sapiens
Source: Harmonizome dataset Pathway Commons Protein-Protein Interactions
Set type: interacting protein
Association: protein-protein associations from low-throughput or high-throughput protein-protein interaction data
Measurement: association by data aggregation

Genes (3):
NRF1, PLA2G12A, UBC

Gene list: UCK1
uridine-cytidine kinase 1. This gene encodes a uridine-cytidine kinase that catalyzes the phosphorylation of uridine and cytidine to uridine monophosphate (UMP) and cytidine monophosphate (CMP) but not the phosphorylation of deoxyribonucleosides or purine ribonucleosides. This enzyme can also phosphorylate uridine and cytidine analogs and uses both ATP and GTP as a phosphate donor. Alternative splicing results in multiple splice variants encoding distinct isoforms. [provided by RefSeq, May 2012] (NCBI Entrez Gene Database, 83549)
Link: http://www.ncbi.nlm.nih.gov/gene/83549
